microRNA set: PLEKHA2
Species: Homo sapiens
Database: miEAA, miRTarBase mature

microRNAs (72):
hsa-miR-1193, hsa-miR-1207-3p, hsa-miR-1228-3p, hsa-miR-1237-3p, hsa-miR-1248, hsa-miR-1256, hsa-miR-1287-5p, hsa-miR-1470, hsa-miR-150-5p, hsa-miR-151a-3p, hsa-miR-155-5p, hsa-miR-193a-3p, hsa-miR-193b-3p, hsa-miR-21-5p, hsa-miR-2116-3p, hsa-miR-24-3p, hsa-miR-296-5p, hsa-miR-3136-3p, hsa-miR-3145-3p, hsa-miR-329-3p, hsa-miR-342-3p, hsa-miR-34a-3p, hsa-miR-362-3p, hsa-miR-374a-5p, hsa-miR-374b-5p,
hsa-miR-3926, hsa-miR-3941, hsa-miR-4266, hsa-miR-4284, hsa-miR-432-3p, hsa-miR-4469, hsa-miR-466, hsa-miR-4667-3p, hsa-miR-4672, hsa-miR-4690-3p, hsa-miR-4695-5p, hsa-miR-4720-5p, hsa-miR-4733-5p, hsa-miR-4735-5p, hsa-miR-4768-5p, hsa-miR-4775, hsa-miR-4779, hsa-miR-4795-3p, hsa-miR-4799-3p, hsa-miR-513c-5p, hsa-miR-514b-5p, hsa-miR-5197-5p, hsa-miR-548s, hsa-miR-5580-5p, hsa-miR-5588-5p,
hsa-miR-5685, hsa-miR-590-3p, hsa-miR-590-5p, hsa-miR-603, hsa-miR-640, hsa-miR-6504-3p, hsa-miR-651-5p, hsa-miR-6724-5p, hsa-miR-6749-3p, hsa-miR-6773-5p, hsa-miR-6778-3p, hsa-miR-6791-3p, hsa-miR-6829-3p, hsa-miR-6833-3p, hsa-miR-6856-3p, hsa-miR-6868-3p, hsa-miR-6873-3p, hsa-miR-7155-3p, hsa-miR-7702, hsa-miR-8485, hsa-miR-892b, hsa-miR-942-5p
